GO term: mature conventional dendritic cell differentiation
Species: Mus musculus
Database: Gene Ontology annotations
Description: The process in which antigen-activated dendritic cells acquire the specialized features of a mature conventional dendritic cell. Mature conventional dendritic cells upregulate the surface expression of MHC molecules, chemokine receptors and adhesion molecules, and increase the number of dendrites (cytoplasmic protrusions) in preparation for migration to lymphoid organs where they present antigen to T cells.
Identifier: GO:0097029
Parent terms: is a myeloid leukocyte differentiation; is a dendritic cell differentiation
Aspect: biological process
Evidence codes: IDA direct assay; IEA electronic annotation; IMP mutant phenotype; ISO sequence orthology

Genes annotated directly (5):
- Ccl19 (C-C motif chemokine ligand 19): involved in, IDA PMID:15845453
- Ccr7 (C-C motif chemokine receptor 7): involved in, IMP PMID:15845453
- F2rl1 (F2R like trypsin receptor 1): involved in, IDA PMID:19845798; IEA; ISO
- Prtn3 (proteinase 3): involved in, ISO
- Taok3 (TAO kinase 3): involved in, IMP PMID:33214146
